# normal NETO in cell derived from growing end and premature NETO in cell derived from non-growing end

Organism: Schizosaccharomyces pombe
Source: PomBase single-locus phenotype annotations

A cell polarity phenotype in which the switch from the monopolar to bipolar mode of cell growth (new end take-off; NETO) is normal (i.e. indistinguishable from wild type) in one, and premature in the other, of the daughter cells formed as a result of the division of a mother cell in which NETO did not occurs. NETO is normal in the daughter cell that inherits the parent cell's old end, and begins earlier than normal in the daughter cell that inherits parent cell's new end. Normally, growth begins at the old end and then becomes bipolar with similar timing in both daughter cells.

Genes whose perturbation gives this phenotype (1):
- gef1 (RhoGEF for Cdc42 (Gef1)): gef1delta (deletion, microscopy) PMID:31719163

Identifier: FYPO:0007243
Synonyms: normal cell growth mode switching, monopolar to bipolar in cell derived from growing end and premature cell growth mode switching, monopolar to bipolar in cell derived from non-growing end; normal NETO in cell derived from growing end and premature NETO in cell derived from non-growing end during vegetative growth; normal new end take-off in cell derived from growing end and premature NETO in cell derived from non-growing end; normal switch from monopolar to bipolar cell growth in cell derived from growing end and premature switch from monopolar to bipolar cell growth in cell derived from non-growing end
Parent terms: is a abnormal NETO in daughter cells
